# Prdm1

Organism: Mus musculus
Source: miEAA, TransmiR Transcription factors precursor

microRNAs (51):
mmu-let-7c-5p, mmu-let-7g, mmu-mir-101a, mmu-mir-101c, mmu-mir-1198, mmu-mir-12185, mmu-mir-12192, mmu-mir-12201, mmu-mir-141, mmu-mir-151, mmu-mir-15a, mmu-mir-16-1, mmu-mir-1981, mmu-mir-200c, mmu-mir-203, mmu-mir-203b, mmu-mir-3061, mmu-mir-342, mmu-mir-3473e, mmu-mir-5101, mmu-mir-5113, mmu-mir-5123, mmu-mir-6236, mmu-mir-6541, mmu-mir-6909,
mmu-mir-6943, mmu-mir-6954, mmu-mir-6985, mmu-mir-6987, mmu-mir-6989, mmu-mir-6996, mmu-mir-6998, mmu-mir-7012, mmu-mir-702, mmu-mir-7031, mmu-mir-7045, mmu-mir-7057, mmu-mir-7061, mmu-mir-709, mmu-mir-7578, mmu-mir-7675, mmu-mir-7681, mmu-mir-7683, mmu-mir-7687, mmu-mir-802, mmu-mir-8098, mmu-mir-8099-1, mmu-mir-8107, mmu-mir-8114, mmu-mir-9-2,
mmu-mir-92b
